# GOBP_CELL_CELL_FUSION

Organism: Mus musculus
Source: MSigDB 2026.2.Mm, GO biological process

cell-cell fusion

Members (121):
Rpl10, Sbno2, Cd109, Dcstamp, Rplp0, Mymx, Rpl5, Capn2, Myog, Adgrb1, Cacna1s, Rpl8, Casp1, Rpl4, Cflar, Il4ra, Myod1, Rpl37a, Mapk14, Rpl30, Rpl17, Plekho1, Gsk3b, Rpl35, Rpl18a,
Tyrobp, Rpl28, Tanc1, Rpl19, Ocstamp, Rpl23, Dnmt1, Rpl27, Camk1, Rpl34, Rpl32, Dyrk1b, Cxcl12, Tnfsf14, Gdf15, Ccng1, Cdon, Smarca4, Vash2, Rplp2, Rpl31, Rpl29, Rpl23a, Cxcl9, Adgrb3,
Adamts5, Adamts15, Tcta, Sh3pxd2a, Mymk, Rpl14, Uba52, Flt3l, Rpl39, Ehd2, Synb, Ccl8, Ptgfrn, Rpl13, Igfn1, Dock2, Rpl26, Nphs1, Syna, Cd81, Rpl12, Nfatc2, Itgb1, Rapgef3, Scgb3a1,
Rpl7a, Il36g, Rpl7, Rpl10a, Dock5, Rplp1, Rpl24, Pitx2, Rpl36a, Fer1l5, Adam9, Trem2, Il4, Rpl13a, Neo1, Rpl15, Adam8, Stat1, Rpl21, Rpl18, Cd9, Wnt1, Rpl35a, Nfe2, Rpl11,
Cd53, Rpl27a, Myh9, Cxcl10, Ntn3, Izumo1, Rpl37, Rpl9, Ripor2, Ins2, Rpl6, Rpl36, Rpl3l, Cd44, Rpl41, Ehd1, Cav3, Dock1, Gcm1, Tmem182, Rpl38

Exact source: GO:0140253
